# hexose metabolic process

Organism: Homo sapiens
Source: Harmonizome dataset GO Biological Process Annotations 2015
Set type: biological process

The chemical reactions and pathways involving a hexose, any monosaccharide with a chain of six carbon atoms in the molecule. (Gene Ontology, GO_0019318)

Genes (170):
NPY1R, UBB, MAPK14, TPI1, KCNJ11, PGAM2, ALDOA, POFUT2, PDHA2, PDK3, MDH1, PKLR, FUT7, PCK1, PPARGC1A, FABP5, LEP, PKM, PFKFB4, GALM, G6PC2, GYS2, PGM2L1, FUCA2, PFKL,
PYGL, GHRL, PDK2, MAN2B1, MAN2B2, G6PC1, SLC35A2, RBP4, POFUT3, FUT2, PDHB, FBP1, APOD, PFKP, OAS1, PDX1, B4GALT1, FUT6, GALE, HK2, NISCH, PPP2R5D, FUT4, PPARD, GYG2,
ATF4, PYGM, INS, PMM2, GPD2, INPPL1, GCK, FUOM, PGK1, PDK4, G6PD, BRS3, SDS, GPD1, IGFBP5, PRKACG, PFKFB2, PMM1, FUT8, GPI, G6PC3, PER2, FUT9, PHKG1, PPP1R3C,
GYS1, PYGB, ALDOB, TKTL1, GAPDH, H6PD, PCK2, RPS27A, PGM5, CHST15, UBC, AGL, CACNA1A, PHKG2, LRP5, PFKM, UGP2, POFUT1, PDHA1, HK1, GYG1, PC, OMA1, HKDC1, GALT,
NHLRC1, CRTC2, PHKA1, USF1, HK3, FUT5, SLC25A13, FUT1, CPT1A, PRKACA, PFKFB1, SLC25A1, GAA, SLC25A12, DLAT, GAPDHS, UBA52, CRY1, GALK2, ENO2, GOT2, PRKAA1, SORD, GBE1, GDPGP1,
PHKB, ADIPOQ, GLB1, TFAP2B, PGAM1, WDTC1, AKT1, SLC25A11, ENO3, PFKFB3, ALDOC, SLC25A10, PHKA2, PGM1, PRKACB, KHK, TCF7L2, PDK1, GOT1, FBP2, PGM2, MDH2, DCXR, AIMP1, B3GLCT,
IGF2, FPGT, SLC37A4, ENO1, IRS2, PIK3CA, TNF, SERP1, ATF3, ALDH5A1, CHST1, FUCA1, BAD, MAN2C1, MAN2A2, MAN2A1, AKR1A1, ONECUT1, AKT2, GALK1

Link: http://amigo.geneontology.org/amigo/term/GO:0019318
